Organism: Homo sapiens
Source: GenCC gene-disease validity submissions

Genes (1):
- POF1B (POF1B actin binding protein): limited (x-linked, Ambry Genetics); moderate (x-linked, PanelApp Australia) PMID:16773570 PMID:25676666

Disease: premature ovarian failure 2B
Identifier: MONDO:0010373
